Organism: Homo sapiens
Source: Rat Genome Database disease ontology annotations
Evidence codes: IAGP association of genotype and phenotype

Genes annotated directly (1):
- KIF22 (kinesin family member 22): IAGP from ClinVar; IAGP from OMIM; IAGP from ClinVar PMID:22152677; 2 more

Disease: spondyloepimetaphyseal dysplasia with joint laxity type 2
A spondyloepimetaphyseal dysplasia with joint laxity characterized by short stature, distinctive midface retrusion, progressive knee malalignment, generalized ligamentous laxity, multiple joint dislocations, and mild spinal deformity that has material basis in heterozygous mutation in KIF22 on chromosome 16p11.2.
Identifier: DOID:0112199
Synonyms: KIF22-related condition; SEMDJL2; SEMD-MD; spondyloepimetaphyseal dysplasia with joint laxicity, Hall type; spondyloepimetaphyseal dysplasia with joint laxity, Hall type; spondyloepimetaphyseal dysplasia with joint laxity, leptodactylic type
Parent terms: is a autosomal dominant disease; is a spondyloepimetaphyseal dysplasia with joint laxity
